# ZNF444 (zinc finger protein 444)

Organism: Homo sapiens
Source: ChIP-Atlas target genes
Method: ChIP-seq peaks within 1 kb of the transcription start site, averaged over public experiments; at most 1,000 genes are listed

Genes ranked by mean peak score (1000):
SLC39A10, NME1-NME2, NME1, MRPS23, NDUFS3, KBTBD4, HNRNPA2B1, CBX3, STRBP, ZNF408, ARHGAP1, STX16, RBBP5, SMG8, MTBP, MRPL13, NOP16, HIGD2A, UBE3B, TOR1AIP1, RRP15, COX16, DDX17, ALDH18A1, MED23,
TRIP4, TUT1, RPS7, GOLGA3, NOL8, CENPP, SSBP1, SMG7, DSTYK, SEC22B, ITGB3BP, EFCAB7, AP3S2, NDUFB3, HYCC2, TACO1, VPS13B, EPC2, SLC33A1, EIF1AD, BANF1, DCLRE1B, AP4B1, ISY1-RAB43, ISY1,
FAM227B, DTWD1, ZMPSTE24, SUPT7L, SLC4A1AP, IPO4, SEPTIN7, TRAPPC9, TNPO3, USPL1, HMGB1, TRUB2, COQ4, SF3A3, VPS52, RPS18, RBSN, SLC25A25, NAIF1, SNRPB2, USP30, PEX3, ADAT2, FRA10AC1, UTP3,
REXO4, PRRG2, NOSIP, GTF2H4, TMEM167B, ZDHHC6, VTI1A, GALK2, COPS2, RTEL1, ZBTB45, LARP1, MRPL16, SNX16, MRPL48, DMAP1, MRPS31, INTS12, GSTCD, NUF2, INO80B, NR1H2, GABARAP, MRPL44, PIH1D2,
NKAPD1, SUGCT, MPLKIP, ZNF165, KDM8, SP7, CSTF2T, BMS1, GSK3B, DNAJC25-GNG10, DNAJC25, RTTN, NUP107, GTF2H2, GTF2H2C, GBA1, YIPF2, TIMM29, WDR83OS, WDR83, MAN2C1, PSMD6, YJU2, SLC24A1, INTS14,
GTF2H2C_2, PDCD6, DPY19L4, KLHL20, EIF2D, ZER1, NR1H3, ACP2, DRG2, LACTB, COMMD2, ADPRHL1, NSA2, GFM2, SF3B6, PPIP5K2, GIN1, FAM228B, COPS4, KRR1, FAM168A, SLX9, GTF3C5, RBM28, NUDT3,
SURF6, CCAR2, INTS5, CCDC97, MITD1, MRPL21, IGHMBP2, MRPL3, PALB2, DCTN5, TIMM9, KIAA0586, VPS72, CSTF1, CCDC59, AURKA, CSTPP1, PEMT, SEC13, SLC44A1, EDC4, STX18, THEM4, MKRN2, OTUD7B,
DYNC2I1, METTL9, PUS10, PEX13, RUVBL1, ALG10B, WDTC1, IFT56, SLC25A53, AMBRA1, WDR36, LSG1, LMAN2, INO80, MRPL1, GTF3C3, SENP1, PFKM, RAF1, CPPED1, LSM5, PCNX3, MAP3K11, WASF2, WDR24,
ZSCAN22, HDAC8, KLHDC10, DCAF10, FEM1B, EXD2, MRPS18C, HELQ, EIF2B3, COQ3, POC1B-GALNT4, EIF4G2, TMEM222, NFKBIL1, ATP6V1G2, TEDC1, RFXANK, BORCS8, TAF3, DHX33, MPHOSPH10, MCEE, CCNC, U2SURP, EXOC2,
ZNF461, DDX42, CCDC47, DCP1A, TMEM41A, STOML2, DDX1, RWDD1, PSMF1, VPS25, NXT2, ALG10, MEF2A, SNRPD3, GUCD1, ANAPC5, TUBA1C, BBS1, UQCC6, MLEC, HEMK1, TRDMT1, ASAH1, PFDN4, WDR11,
ZNF668, ZNF646, NDUFS7, USP15, LRP12, NKAP, RPS20, BANP, PCBP2, ERICH6, C10orf88, AHCYL1, PSMD3, NUP54, GPR137, BAD, DNAJB12, RNF6, NDUFAF1, CGGBP1, C3orf38, TEX2, TFAP2A, YARS1, S100PBP,
UBE2J2, NDUFC2-KCTD14, NDUFC2, RAB18, POLR3B, ZNF791, ZNF490, RPL37, CDK5RAP1, MTMR9, ZNF581, AURKAIP1, AQR, COPS7B, NDUFA5, MEIG1, SCAND1, EIF3F, PPIL3, NIF3L1, PSD, FBXL15, ZNF561, TMEM101, PLEKHM3,
BRWD1, HIPK1, PCID2, CUL4A, NOL12, FAN1, SELENOH, PPM1D, MRPL40, HIRA, ALKBH3, TMEM164, RSF1, AAMDC, KIF22, VPS45, CARD8, TBC1D19, CYREN, ZNF391, SLC39A3, TATDN3, NSL1, MBTPS2, TMA16,
TVP23B, IFTAP, TOP3B, RIF1, PPIL1, MLST8, SNRPB, CIMIP5, RSRC1, TTC4, SRSF1, TSLIG3B, LTN1, MNAT1, SLC35B1, APPBP2, DPH1, PIGL, PHB2, C18orf21, BRF2, MAF1, MTIF2, NUDT5, CDC123,
DNAJC2, ZNF148, ZNF205, TRIM37, MRPS15, PSMG3, ARFGEF2, SRGAP2, RUMY1, JARID2, RNF103-CHMP3, RMND5A, MTMR4, EIF2S1, ATP6V1D, BRD3OS, VAMP4, RGS9, TSC22D4, PAXBP1, RPL22, SAR1B, POMT1, TMEM68, TGS1,
PTCD1, LAS1L, CPSF4, JRK, RPS15A, NMNAT1, LZIC, HUS1, SLC29A4, MTOR, CFAP298-TCP10L, CFAP298, AAR2, ATXN7L2, OPA1, RPL29, STX6, THUMPD2, PCYT1A, HSDL1, PFN2, TYW1B, NAA20, NUDCD3, THAP10,
LRRC49, PET117, KAT14, WDR25, WARS1, ARHGEF1, TMEM242, GTPBP3, SPACA6, PLA2G15, FBXO22, EEF1AKMT4-ECE2, EEF1AKMT4, ALG3, C2CD5, USP32, SEC11A, RIN2, PIKFYVE, KCTD5, PEX16, SERPINI1, PDCD10, HNRNPA1L2, ARF3,
PRPF18, FANCM, NBN, RBMS2, IKZF4, MRPL58, EXOSC4, BAG6, FBXW11, ZSCAN25, USP36, CACNB3, SNRPE, WBP2, SNAP47, JMJD4, VIPAS39, AHSA1, KPNB1, VPS28, ERBB3, TGFB3, TMEM69, RUMY3, SREK1IP1,
CWC27, DCP1B, DNAJC24, DCDC1, ZNRF1, TAOK3, IGFBP4, MRPL39, ETS2, ACVR1, DAGLA, CHD8, ACBD6, HEATR6, ZBTB11, HOXC5, ZC3HC1, SOS1, ATAD2, TEFM, KANSL1, CACYBP, RASAL2, MRPS34, EME2,
KMT2A, RPGRIP1L, FTO, SH2B1, IPPK, CHCHD2, C16orf46, DDX18, DUS1L, TPK1, TPD52, SKIC3, ARSK, AGK, CLTC, SPAG8, OGFOD2, ZNF570, ZNF569, MTRF1, NSUN4, SCAF8, TUFM, ZNF623, GRPEL2,
TIGD1, EIF4E2, ZNF768, SPATC1L, MED18, YBEY, RAB5A, MCM3AP, EFHB, ZFP3, TDP2, ACOT13, PPP1R11, USP8, SRGAP2B, RUMY4, TXNDC9, EIF5B, MSMO1, GPHN, FZD1, RCOR3, ZNF770, RNF43, COX19,
PSMA1, PRPSAP1, CYP20A1, DRAP1, C11orf68, PHKA2, ESRP1, METTL6, EAF1, POLR2J3, DNAJB4, C17orf75, NOXA1, GINS3, HOXC13, UBA5, ACAD11, SPRED2, PSME3, CYRIB, NIP7, COG8, SEMA4D, PMS1, ORMDL1,
NUP153, ARID1A, GABPA, ATP5PF, NPAS4, SDR42E1, ZNHIT3, ZKSCAN4, ARL14EP, YWHAE, LHX2, PPM1H, DHX8, CDC50A, UIMC1, MDM4, RFX7, RAD23B, ZSCAN9, METTL18, FIRRM, TSSC4, TCTN3, SPATA17, GPATCH2,
DPM3, STAT6, UBB, RAD54L, CAMK2N1, HEATR5A, UFC1, RAD54L2, TYW1, SBDS, COA6, DICER1, ZNF821, EEFSEC, SLC39A7, RXRB, EMC4, PPP1R18, PSMB7, PRKAR1A, TBPL1, USP35, MCIDAS, KCTD21, TMBIM4,
STRADA, ZNF622, ENTREP3, WDR74, TET1, PTPN4, ZNF410, ATG101, HDGF, FBXW8, HEXIM1, ZNF579, TBC1D13, BLOC1S6, TSEN15, MSRB2, BCAS3, TPR, ODR4, SMAP1, FER, SLC39A13, CLPB, NEU3, ARHGAP5,
ASB6, SLC25A21, ZKSCAN5, SPHK2, RPL18, PGD, MDM2, IQUB, GLIPR1L2, DDT, EIF4B, UBC, PEX14, ADAR, KCNJ15, BCL2L2-PABPN1, BCL2L2, PDE8A, NCBP3, ATP5MC2, MAP3K1, ZNF302, CIC, DDTL, SCP2,
CAP2, MXI1, GNAS, ZNF3, HDAC1, TRAPPC4, RPS25, YIPF3, POLR1C, PHF23, CSTF2, SSBP2, CCT8, DPAGT1, SUGT1, C8orf33, SLC35A3, COX7A2, HDDC2, KNSTRN, TMEM170A, ZNF846, GBE1, PGAP1, TMEM74B,
ERCC6L2, YLPM1, MGAT1, RSPH3, AFG2B, GATM, RAP2A, ZNF549, MARCHF6, TTC21A, GORASP1, TXN2, ANKRD40, TSC1, GFI1B, CAPRIN2, RARS1, STARD3, PSMC2, ZNF787, INTS4, RALA, KDM3A, CIB3, SNRNP200,
ADAMTSL2, CDIPT, TIGD6, HMGXB3, SMN2, SMN1, FKBPL, ZNF384, EIF3G, XRCC5, TSR2, SPATA2, PIK3R3, ZNF462, GFM1, PLA2G10, CFAP36, CIART, RBM48, PEX1, AP1G1, LRRC59, SESN2, PRPF38B, GOLGA1,
RPLP0, TRIM2, MAN1A2, TTC5, TUBD1, RPS6KB1, CIPC, CDK18, TMEM128, CDK4, ZC3HAV1, SPOP, LCN8, ATG5, ACIN1, TSPAN10, NPLOC4, NOL11, ZBTB26, SULF2, SDR39U1, PUM3, WDR12, CARF, AAAS,
ZSCAN30, FAM13A, TRMU, PRADC1, CCT7, UQCC1, RPL26, MED13, TRIM11, SHOC2, VWA8, KDM1A, GEMIN7, MPDU1, LOC100996842, TPRKB, SEMA4B, UBE2D3, LRP6, C17orf58, HIBCH, BAZ2A, ZBTB7B, CBX6, MRPS22,
UBE2Z, CDK5RAP3, RNF138, MDC1, CCNI, RINT1, SP2, SELENOF, HS2ST1, GLI3, ZNF687, WDPCP, MDH1, MORC2, CELF3, TOX4, RAB2B, MRPS33, SLC35A1, CSDE1, MAZ, CPEB4, H1-2, H1-10, FIGN,
NUP155, PSMG4, C6orf89, SNX18, LUC7L2, FMC1-LUC7L2, FMC1, EXOSC3, NSG2, U2AF2, ZBTB2, SLF1, RIPOR3, OBSL1, KIAA0825, INHA, RIMOC1, SEC16B, RBM25, BRIX1, ZCCHC4, POU2F1, BROX, AIDA, MAN1B1,
FAM133B, COIL, SWSAP1, OPTN, CCDC3, H4C15, H4C14, STYXL1, KRAS, CCDC144A, C10orf143, ANKEF1, ZMYND8, RBM45, WIZ, TANK, RPS3A, MEMO1, MCOLN1, KCND3, LIG4, ABHD13, FBXW2, TMEM184C, SLC16A3,
MAP3K13, BBS10, ERG, RBM17, GNE, CASC3, SENP7, UBE2I, ZFHX3, OPLAH, FBXO34, MAPK1IP1L, ZSCAN26, VPS9D1, CALM2, PRPF3, RPL26L1, UQCC3, LBHD1, HNRNPL, CEP70, HARS2, HARS1, ALMS1, SCAI,
PRKAB1, HIF1AN, FAIM, MRPL24, KMT2C, UBFD1, EARS2, XPO1, STK3, RPLP2, HBP1, CHST12, SYNCRIP, NCOA3, MECOM, SPRY3, DPP8, TRAPPC3, MMP24, RPS14, PAFAH1B1, ANKRD46, ORC2, SIRT4, CPSF1,
WDR13, ZNF629, MMP16, ZNF572, FBXW5, C8G, RFC2, CCDC22, STMP1, PTK6, LINGO1, RBM14-RBM4, RBM14, APEH, PRORP, PPP2R3C, ARSJ, HDAC11, NCBP2AS2, NCBP2, PPP4R3A, NCAPD2, MRPL51, ADPRS, TSEN54,
SCAF11, CASKIN2, VMP1, PTRH2, GABPB2, NUCKS1, KDM5A, CCDC77, ARL6IP1, RABGAP1, DHX34, MRPL27, EME1, TFDP2, CCN1, TDG, USP22, SDAD1, MARK3, KMT2D, HNRNPF, PABIR3, PABIR2, UQCRC2, COTL1,
GLRX3, TEX14, RAD51C, COMTD1, SRSF2, MFSD11, ZNF251, GGNBP2, PSMD11, PRDM6, BRIP1, RBM8A, UBIAD1, INTS2, DIAPH1, ZNF195, MSL2, FAM220A, GOSR2, RPS26, AP4E1, ZBTB37, YTHDF2, CCNG2, TPD52L2,
SNRPD1, ZCCHC14, WDR89, ZNF596, ERI1, MPZL3, BCAS2, SMIM26, RFC4, IRF2BPL, C1orf216, VIRMA, COL1A1, MZF1, KSR2, DCTN6, ACBD4, NDUFB7, HIVEP2, ZNF133, HMGA2, ELMOD2, STAU2, DBP, KIAA1671
